# MIS12/MIND type complex

Organism: Candida albicans SC5314
Source: Gene Ontology annotations
Aspect: cellular component
Evidence codes: IBA biological aspect of ancestor; IEA electronic annotation

A multiprotein kinetochore subcomplex that binds to centromeric chromatin and forms part of the outer kinetochore. It helps to recruit outer kinetochore subunits that will bind to microtubules. In humans, it consists of MIS12, DSN1, NSL1 and PMF1.

Genes annotated directly (4):
- KRP1: part of, IEA; IBA
- NSL1: part of, IBA
- MTW1 (MIND complex subunit): part of, IBA
- NNF1: part of, IBA

Identifier: GO:0000444
Synonyms: MIND complex
Parent terms: is a outer kinetochore
